Organism: Caenorhabditis elegans
Source: WormBase phenotype annotations

Genes whose perturbation gives this phenotype (73):
- nhr-132 (NR LBD domain-containing protein): (RNAi) WBPaper00037678
- zip-12 (BZIP domain-containing protein): (RNAi) WBPaper00037678
- cdh-3 (Cadherin-3): (allele) WBPaper00002636
- peb-1 (FLYWCH-type zinc finger-containing protein peb-1): (RNAi) WBPaper00024643
- ahr-1 (Aryl hydrocarbon receptor protein 1): (RNAi) WBPaper00037678
- mab-9 (T-box protein 12): (RNAi) WBPaper00003958
- let-437: (allele) WBPaper00004174
- mdt-15 (Mediator of RNA polymerase II transcription subunit 15): (allele) WBPaper00044247
- pis-1 (PAX-interacting protein 1): (RNAi) WBPaper00041072
- exc-9 (Cysteine-rich protein 1): (RNAi) WBPaper00031650
- vab-7 (Homeobox protein vab-7): (allele) WB:WBVar00144111
- nob-1 (Homeobox protein nob-1): (allele) WB:WBVar00054617
- nhr-188 (Nuclear Hormone Receptor family): (RNAi) WBPaper00037678
- taf-10 (Transcription initiation factor TFIID subunit 10): (RNAi) WBPaper00037678
- hacd-1 (3-hydroxyacyl-CoA dehydrogenase): (allele) WBPaper00044247
- pha-4 (Defective pharyngeal development protein 4): (RNAi) WBPaper00037678
- nhr-25 (Nuclear hormone receptor family member nhr-25): (RNAi) WBPaper00024664
- nhr-166 (Nuclear Hormone Receptor family): (RNAi) WBPaper00037678
- gtf-2F1 (Transcription initiation factor IIF subunit alpha): (RNAi) WBPaper00037678
- nhr-49 (NR LBD domain-containing protein;Nuclear hormone receptor family member nhr-49): (allele) WBPaper00044247; (allele) WBPaper00064731
- nhr-67 (Nuclear hormone receptor family member nhr-67): (allele) WBPaper00039839
- ceh-43 (Homeobox domain-containing protein;Homeobox protein ceh-43): (RNAi) WBPaper00004947
- set-16 (PHD-type domain-containing protein): (RNAi) WBPaper00041072
- efn-4 (Ephrin-4): (allele) WBPaper00005631
- pcyt-1 (Putative choline-phosphate cytidylyltransferase;choline-phosphate cytidylyltransferase): (allele) WBPaper00044247
- ztf-25 (C2H2-type domain-containing protein): (RNAi) WBPaper00037678
- ubc-9 (SUMO-conjugating enzyme UBC9): (RNAi) WBPaper00005337
- rbbp-5 (Retinoblastoma-binding protein homolog 5): (RNAi) WBPaper00041072
- nhr-199 (Nuclear hormone receptor family member nhr-199): (RNAi) WBPaper00037678
- C08F8.10 (ncRNA): (allele) WBPaper00039839
- nhr-27 (Nuclear hormone receptor family member nhr-27): (allele) WBPaper00044247
- sphk-1 (Sphingosine kinase 1): (allele) WBPaper00064731
- let-19 (Mediator of RNA polymerase II transcription subunit 13): (RNAi) WBPaper00024228
- sqt-3 (Collagen triple helix repeat protein;Cuticle collagen 1): (allele) WB:WBVar00242688
- mdf-2 (HORMA domain-containing protein;Mitotic spindle assembly checkpoint protein MAD2A): (allele) WB:WBVar00241258
- aps-2 (AP complex subunit sigma): (RNAi) WBPaper00004187
- nhr-89 (Nuclear hormone receptor family member nhr-89): (RNAi) WBPaper00037678
- ubc-12 (NEDD8-conjugating enzyme ubc-12): (RNAi) WBPaper00005337
- unc-86 (Transcription factor unc-86): (RNAi) WBPaper00037678
- C03H12.1 (PITH domain-containing protein;Thioredoxin domain-containing protein): (RNAi) WBPaper00037678
- hda-1 (Histone deacetylase 1): (allele) WB:WBVar00144307
- pyr-1 (Glutamine-dependent carbamoyl-phosphate synthase): (allele) WBPaper00031153
- ash-2 (B30.2/SPRY domain-containing protein;Set1/Ash2 histone methyltransferase complex subunit ash-2): (RNAi) WBPaper00041072
- tra-1 (Sex-determining transformer protein 1): (allele) WBPaper00000178
- nhr-147 (Nuclear Hormone Receptor family): (RNAi) WBPaper00037678
- nssp-35 (Activin_recp domain-containing protein): (RNAi) WBPaper00037678
- let-420: (allele) WBPaper00001474
- deg-3 (Acetylcholine receptor subunit alpha-type deg-3): (allele) WB:WBVar00266693
- F29B9.5 (Thioredoxin domain-containing protein): (RNAi) WBPaper00005337
- ubc-14 (Ubiquitin-conjugating enzyme E2 G2): (RNAi) WBPaper00005337
- mdl-1 (Mad-like protein 1): (RNAi) WBPaper00037678
- cept-1 (diacylglycerol cholinephosphotransferase): (allele) WBPaper00044247
- vab-11: (allele) WB:WBVar00143864
- lin-17 (Frizzled-4): (allele) WBPaper00000762
- C28A5.t2 (tRNA-Arg): (RNAi) WBPaper00004947
- cey-4 (CSD domain-containing protein): (RNAi) WBPaper00037678
- tra-3 (Calpain-5): (allele) WBPaper00000178
- rbr-2 (Lysine-specific demethylase rbr-2): (RNAi) WBPaper00037678
- utx-1 (JmjC domain-containing protein): (RNAi) WBPaper00041072
- ech-7 (putative enoyl-CoA hydratase, mitochondrial): (allele) WBPaper00044247
- mec-3 (Mechanosensory protein 3): (RNAi) WBPaper00037678
- hlh-12 (Helix-loop-helix protein hlh-12): (RNAi) WBPaper00037678
- tbx-11 (Putative T-box protein 11): (RNAi) WBPaper00037678
- wdr-5.1 (WD repeat-containing protein wdr-5.1): (RNAi) WBPaper00041072
- sptf-3 (Specificity protein transcription factor 3): (allele) WBPaper00040151; (RNAi) WBPaper00043906
- sbp-1 (Processed sterol regulatory element binding protein sbp-1): (allele) WBPaper00064731
- paqr-2 (Adiponectin receptor protein): (allele) WBPaper00000635
- nhr-104 (NR LBD domain-containing protein;Nuclear receptor domain-containing protein): (RNAi) WBPaper00037678
- tra-2 (Sex-determining transformer protein 2): (allele) WBPaper00000178
- dpy-23 (AP-2 complex subunit mu): (RNAi) WBPaper00004187
- tbx-9 (T-box transcription factor tbx-9): (RNAi) WBPaper00024194
- F42H10.3 (LIM and SH3 domain protein F42H10.3): (RNAi) WBPaper00037678
- osm-1 (Intraflagellar transport protein osm-1): (RNAi) WBPaper00037678

Further genes annotated to more specific terms (287):
21ur-15611, 21ur-8828, acn-1, adt-1, alh-10, aptf-2, aptf-4, aspm-1, atf-2, athp-1, B0403.3, bli-1, bli-3, bli-5, brf-1, bus-1, bus-10, bus-12, bus-14, bus-15, bus-16, bus-17, bus-18, bus-19, bus-2,
bus-3, bus-4, bus-5, bus-6, bus-8A, bus-8B, C06B8.t1, C34B2.4, C50F4.8, cam-1, cam-2, can-1, capg-2, cav-2, ceh-10, ceh-16, ceh-49, ceh-58, cey-1, clec-17, clec-60, clec-78, clec-86, crh-1, cuti-1,
cyp-33C12, dbl-1, dcaf-1, dhc-1, dmd-3, dpff-1, dph-2, dph-3, dpl-1, dpy-11, dpy-18, drd-50, dro-1, ect-2, eff-1, egl-18, egl-19, egl-2, egl-20, egl-26, egl-27, egl-28, egl-30, egl-34, egl-35,
egl-38, egl-45, egl-5, egl-8, elb-1, elc-2, elk-2, elt-1, elt-2, emb-1, epi-1, F53A9.8, F55A8.7, F56A11.14, F59G1.10, F59G1.12, F59G1.13, F59G1.4, fam-1, fam-2, fax-1, fkb-7, fos-1, glf-1, ham-2,
hlh-28, hlh-29, hlh-30, hlh-31, hlh-32, homt-1, ife-1, iglr-2, ina-1, irg-5, ist-1, isw-1, K08B5.2, K08B5.t1, K09C4.5, kle-2, klp-6, ksr-1, lep-2, let-23, let-60, let-7, lex-1, lin-1, lin-11,
lin-12, lin-25, lin-26, lin-29, lin-4, lin-40, lin-41, lin-44, lin-45, lin-48, lin-49, lin-59, lon-1, lon-2, lsy-27, M01B2.10, mab-10, mab-12, mab-17, mab-19, mab-21, mab-23, mab-25, mab-3, mab-4,
mab-5, mab-6, mab-7, mab-8, mau-4, mdt-6, mek-2, mel-23, mig-1, mig-14, mig-15, mig-2, mix-1, mml-1, mnp-1, mpk-1, mrps-18A, mxl-1, nasp-1, ned-8, nfya-1, nhr-115, nhr-118, nhr-140, nhr-142,
nhr-149, nhr-150, nhr-157, nhr-169, nhr-174, nhr-197, nhr-204, nhr-22, nhr-221, nhr-223, nhr-23, nhr-244, nhr-26, nhr-282, nhr-4, nhr-44, nhr-46, nhr-57, nhr-59, nhr-62, nhr-66, nhr-74, nhr-77, nhr-97, nud-1,
oac-48, ogt-1, php-3, pie-1, polq-1, pop-1, pqn-70, prkl-1, ptr-15, qid-6, qua-1, R04A9.7, rac-2, rnt-1, sem-4, set-17, sma-14, sma-15, sma-16, sma-2, sma-20, sma-3, sma-4, sma-6, sma-9,
smc-4, smg-1, smg-2, smg-3, smg-4, smg-5, smg-6, smg-7, smp-1, smp-2, sqt-1, srf-10, srf-2, srf-3, srf-4, srf-5, srf-8, srf-9, srl-1, srlf-30, str-225, sup-17, sur-2, T23G4.128, T24E12.2,
T28D6.4, taf-9, tag-273, tat-5, tax-4, tbx-31, tbx-33, tep-1, tes-1, tftc-3, thn-2, tlp-1, uba-1, unc-100, unc-101, unc-130, unc-3, unc-34, unc-39, unc-42, unc-53, unc-59, unc-62, unc-73, unc-80,
unc-9, vab-3, vab-8, vab-9, valv-1, W10C8.17, Y106G6E.1, Y37E11B.1, Y37E11B.2, zag-1, ZK596.5, zyg-1

Phenotype: tail morphology variant
Animals exhibit variations in the form, structure or composition of any portion of the most posterior region of the body compared to control. The anterior bound of the tail is not well defined though it might range from the position of the post-deirids to the opening of the anus (Wormatlas).
Identifier: WBPhenotype:0000073
Parent terms: is a body region morphology variant; is a organism segment morphology variant
Child terms with annotated genes: male tail morphology variant (244); tail withered (25); tail swelling (10); tail rounded (2); tail protrusions (3); tail spike variant (6); bacterially unswollen (44); tail bobbed (1)
